# uroporphyrinogen-III synthase activity

Organism: Arabidopsis thaliana
Source: Gene Ontology annotations
Aspect: molecular function
Evidence codes: IBA biological aspect of ancestor; IDA direct assay; IEA electronic annotation

Catalysis of the reaction: hydroxymethylbilane = H2O + uroporphyrinogen III.

Genes annotated directly (1):
- HEMD (uroporphyrinogen-III synthase family protein): enables, IDA PMID:18042043; IEA; IBA

Identifier: GO:0004852
Parent terms: is a hydro-lyase activity
